Organism: Homo sapiens
Source: Harmonizome dataset GO Biological Process Annotations 2015
Set type: biological process

Genes (32):
ADCYAP1, ADCYAP1R1, ADM, AKAP6, APOE, CD36, DGKQ, EDNRB, EIF4EBP2, EPHA5, GAL, GHRH, GHRHR, GLP1R, HTR5A, IRAG1, KCNC2, MAPK7, NDUFS4, NHERF4, NUDT4, PCLO, PDE2A, PDE3A, PDE4D,
PDE9A, PRKG1, RAPGEF2, RAPGEF3, RAPGEF4, RIMS2, SOX9

Set: cyclic-nucleotide-mediated signaling
Any intracellular signal transduction in which the signal is passed on within the cell via a cyclic nucleotide. Includes production or release of the cyclic nucleotide, and downstream effectors that further transmit the signal within the cell. (Gene Ontology, GO_0019935)
Link: http://amigo.geneontology.org/amigo/term/GO:0019935
